primary hyperaldosteronism
Xenopus laevis, Alliance of Genome Resources disease annotations

An adrenal gland hyperfunction disease that results in the overproduction of aldosterone by the adrenal glands.

Identifier: DOID:446
Synonyms: aldosteronism; hyperaldosteronism; primary aldosteronism
Parent terms: is a adrenal gland hyperfunction
Child terms with annotated genes: familial hyperaldosteronism (6); ACTH-independent macronodular adrenal hyperplasia (5); Bartter disease (7)
Evidence codes: IEA electronic annotation

Associated genes (1):
- ren.S (renin S homeolog): marker via orthology, IEA based on REN (Hsa)

Further genes annotated to more specific terms (18):
- armc5.L (armadillo repeat containing 5 L homeolog)
- bsnd.L (barttin CLCNK-type chloride channel accessory beta subunit L homeolog)
- bsnd.S (barttin CLCNK-type chloride channel accessory beta subunit S homeolog)
- cacna1h.L (calcium channel, voltage-dependent, T type, alpha 1H subunit L homeolog)
- cacna1h.S (calcium channel, voltage-dependent, T type, alpha 1H subunit S homeolog)
- clcn2.L (chloride voltage-gated channel 2 L homeolog)
- clcn2.S (chloride voltage-gated channel 2 S homeolog)
- clcnkb.L (chloride channel, voltage-sensitive Kb L homeolog)
- clcnkb.S (chloride channel, voltage-sensitive Kb S homeolog)
- gnas.L (GNAS complex locus L homeolog)
- gnas.S (GNAS complex locus S homeolog)
- kcnj1.L (potassium inwardly rectifying channel subfamily J member 1 L homeolog)
- kcnj1.S (potassium inwardly rectifying channel subfamily J member 1 S homeolog)
- kcnj5.L (potassium inwardly rectifying channel subfamily J member 5 L homeolog)
- kcnj5.S (potassium inwardly rectifying channel subfamily J member 5 S homeolog)
- kdm1a.L (lysine (K)-specific demethylase 1A L homeolog)
- kdm1a.S (lysine (K)-specific demethylase 1A S homeolog)
- slc12a1.L (solute carrier family 12 member 1 L homeolog)
